Organism: Rattus norvegicus
Source: Gene Ontology annotations
Aspect: molecular function
Evidence codes: ISO sequence orthology

Genes annotated directly (1):
- Slc1a1 (solute carrier family 1 member 1): enables, ISO

GO term: D-aspartate transmembrane transporter activity
Enables the transfer of D-aspartate from one side of a membrane to the other.
Identifier: GO:0140010
Parent terms: is a C4-dicarboxylate transmembrane transporter activity; is a D-amino acid transmembrane transporter activity
